# abnormal anterior commissure pars anterior morphology

Organism: Mus musculus
Source: Mouse Genome Informatics, Mammalian Phenotype annotations of single-gene genotypes

any structural anomaly of the small horseshoe-shaped anterior part of the anterior commissure which pass into the two olfactory bulbs

Genes whose perturbation gives this phenotype (4):
- Epha4 (Eph receptor A4): Epha4<tm1Byd>/Epha4<tm1Byd> PMID:11182082; Epha4<tm1Kldr>/Epha4<tm1Kldr> PMID:16102535
- Map3k12 (mitogen-activated protein kinase kinase kinase 12): Map3k12<tm1Shir>/Map3k12<tm1Shir> PMID:17108173
- Mapk8ip3 (mitogen-activated protein kinase 8 interacting protein 3): Mapk8ip3<tm1Plhn>/Mapk8ip3<tm1Plhn> PMID:15572149
- Plxna4 (plexin A4): Plxna4<tm1Hfu>/Plxna4<tm1Hfu> PMID:15814794; Plxna4<tm1Hfu>/Plxna4<+> PMID:15814794

Identifier: MP:0010859
Synonyms: abnormal acA tract morphology; abnormal aco; abnormal anterior commissure olfactory limb; abnormal anterior part of anterior commissure; abnormal pars anterior commissurae anterioris
Parent terms: is a abnormal anterior commissure morphology
